# segmental

Organism: Homo sapiens
Source: Harmonizome dataset GeneRIF Biological Term Annotations
Set type: biological term
Association: gene-biological term associations from literature-supported statements describing functions of genes
Measurement: association by literature curation

Genes (92):
- ACE (angiotensin I converting enzyme)
- ACTN4 (actinin alpha 4)
- AGT (angiotensinogen)
- AGTR1 (angiotensin II receptor type 1)
- APOE (apolipoprotein E)
- APOL1 (apolipoprotein L1)
- AQP5 (aquaporin 5)
- ARHGAP24 (Rho GTPase activating protein 24)
- ATP2A2 (ATPase sarcoplasmic/endoplasmic reticulum Ca2+ transporting 2)
- ATP2C1 (ATPase secretory pathway Ca2+ transporting 1)
- BMP7 (bone morphogenetic protein 7)
- CBL (Cbl proto-oncogene)
- CCL3L1 (C-C motif chemokine ligand 3 like 1)
- CCL4L1 (C-C motif chemokine ligand 4 like 1)
- CD2AP (CD2 associated protein)
- CD34 (CD34 molecule)
- CD80 (CD80 molecule)
- CEBPA (CCAAT enhancer binding protein alpha)
- CHRFAM7A (CHRNA7 (exons 5-10) and FAM7A (exons A-E) fusion)
- CHRNA7 (cholinergic receptor nicotinic alpha 7 subunit)
- CLCN5 (Cl-/H+ antiporter 5)
- COL3A1 (collagen type III alpha 1 chain)
- COL4A3 (collagen type IV alpha 3 chain)
- COL4A4 (collagen type IV alpha 4 chain)
- COL4A5 (collagen type IV alpha 5 chain)
- CTNNB1 (catenin beta 1)
- CYP11B2 (cytochrome P450 family 11 subfamily B member 2)
- DNAH5 (dynein axonemal heavy chain 5)
- F3 (coagulation factor III, tissue factor)
- F7 (coagulation factor VII)
- GATA3 (GATA binding protein 3)
- IDI1 (isopentenyl-diphosphate delta isomerase 1)
- IDI2 (isopentenyl-diphosphate delta isomerase 2)
- IFIH1 (interferon induced with helicase C domain 1)
- IGFBP1 (insulin like growth factor binding protein 1)
- IGFBP3 (insulin like growth factor binding protein 3)
- IL10 (interleukin 10)
- IL6 (interleukin 6)
- IL9 (interleukin 9)
- ILK (integrin linked kinase)
- IMPACT (impact RWD domain protein)
- INF2 (inverted formin 2)
- ITGB3 (integrin subunit beta 3)
- KRT5 (keratin 5)
- LAMB2 (laminin subunit beta 2)
- LCN2 (lipocalin 2)
- LMNA (lamin A/C)
- LMX1B (LIM homeobox transcription factor 1 beta)
- MAF (MAF bZIP transcription factor)
- MBD2 (methyl-CpG binding domain protein 2)
- MET (MET proto-oncogene, receptor tyrosine kinase)
- MIR186 (microRNA 186)
- MIR30A (microRNA 30a)
- MPZ (myelin protein zero)
- MYH9 (myosin heavy chain 9)
- MYO1E (myosin IE)
- NDE1 (nudE neurodevelopment protein 1)
- NPHS1 (NPHS1 adhesion molecule, nephrin)
- NPHS2 (NPHS2 stomatin family member, podocin)
- NXF5 (nuclear RNA export factor 5)
- PDSS2 (decaprenyl diphosphate synthase subunit 2)
- PECAM1 (platelet and endothelial cell adhesion molecule 1)
- PLAU (plasminogen activator, urokinase)
- PLAUR (plasminogen activator, urokinase receptor)
- PLCE1 (phospholipase C epsilon 1)
- PLP1 (proteolipid protein 1)
- PODXL (podocalyxin like)
- PTBP1 (polypyrimidine tract binding protein 1)
- PTPRU (protein tyrosine phosphatase receptor type U)
- PTTG1 (PTTG1 regulator of sister chromatid separation, securin)
- RPGRIP1L (RPGRIP1 like)
- S100A4 (S100 calcium binding protein A4)
- SFMBT1 (Scm like with four mbt domains 1)
- SLC12A1 (solute carrier family 12 member 1)
- SMAD2 (SMAD family member 2)
- SMAD3 (SMAD family member 3)
- STRN3 (striatin 3)
- SYNPO (synaptopodin)
- TBX21 (T-box transcription factor 21)
- TGFB1 (transforming growth factor beta 1)
- TH (tyrosine hydroxylase)
- TNF (tumor necrosis factor)
- TNFRSF10A (TNF receptor superfamily member 10a)
- TNFRSF10B (TNF receptor superfamily member 10b)
- TNFRSF10D (TNF receptor superfamily member 10d)
- TNFSF10 (TNF superfamily member 10)
- TOR1A (torsin family 1 member A)
- TRPC6 (transient receptor potential cation channel subfamily C member 6)
- VEGFA (vascular endothelial growth factor A)
- VWF (von Willebrand factor)
- WT1 (WT1 transcription factor)
- ZNF630 (zinc finger protein 630)
